Auricular swelling
Homo sapiens, Enrichr library DisGeNET

Set type: genes associated with a disease
Resource: https://www.disgenet.org

Genes (15):
ICAM1, FOXP3, IL2RA, IL2, CXCL10, ISG20, CCL5, WDR26, CCL2, HSPA4, CCR2, IFNG, TNF, IL4, CXCL2
